# Pparg (peroxisome proliferator activated receptor gamma) (part 2 of 7)

Organism: Mus musculus
Source: UniBind robust binding sites
Method: ChIP-seq peaks with a well-placed motif match, within 1000 bases of a transcription start site; from most of the collection's experiments

Genes with a site, most supported first, continued:
Fas, ENSMUSG00000069554, Hif1an, Pdcd4, Cacul1, ENSMUSG00000092655, Mindy3, Pdss1, ENSMUSG00000069136, Phpt1, Brd3os, 6530402F18Rik, Garnl3, Rapgef4, Sestd1, Slc43a3, Api5, Eif2ak4, Zfp106, Fkbp1a, Rab5if, Sgk2, Zfp704, Plk4, Naxe,
Pmf1, Arhgef2, Pbxip1, Gm42679, Olfml3, Ap4b1, Gm43064, Gstm4, Psma5, ENSMUSG00000085102, Alpk1, Ints12, Gstcd, Mcoln2, Ankrd13c, Cntfr, Hint2, Grhpr, Tmem268, Gm12852, Mier1, Slc35d1, Kti12, Ipo13, Sf3a3,
Mrps15, Tinagl1, Phactr4, Fam110d, Atad3a, Atad3aos, Tmem243, ENSMUSG00000086729, Prkag2os1, Gm7854, Cd38, Gm19583, ENSMUSG00000107061, Sbno1, ENSMUSG00000099144, Rhbdd2, Bri3, 4930573C15Rik, Snd1, ENSMUSG00000095989, Nod1, Gm19165, Gm45051, Mob1a, Dguok,
Anxa4, Tpra1, C1rl, Ing4, Gm44597, Rad51ap1, Amn1, Sbk2, Zfp524, Mzf1, Sars2, Rbm42, Gm17077, Gm15545, Gm45713, Flt3l, Kcnj14, Fancf, Chsy1, Furin, Ankrd42, Gm37008, Gm15635, Gm45319, Lrrc51,
Or52s1b, Pde3b, 4933406I18Rik, Pgghg, Gm14376, Xab2, Pet100, B930025P03Rik, Cln8, Gm39147, Cldn22, Fbxo8, Cep44, Ccdc124, Tom1, Gm45822, Brme1, Cc2d1a, Cacna1a, ENSMUSG00000118643, Phaf1, Lrrc36, Edc4, ENSMUSG00000084808, 1700030J22Rik,
Kank2, Ddx25, Ccdc15, Esam, Rps25, Trappc4, Bcl9l, Phldb1, Gm24166, Atp5mg, Fbxo22, Paqr5, Ttk, Dop1a, Rnf7, Tusc2, Traip, Usp19, Qars1, Rtp3, Cnot10, Csrnp1, Slc25a38, Gm6787, Upf3b,
Mospd1, Bcap31, Abcd1, Zc4h2, Tbc1d8b, Hsd17b10, Ctps2, Siah1b, Dst, Ppil3, Nif3l1, Ino80d, Cul3, Eif4e2, Rnu4atac, ENSMUSG00000107722, Ubxn4, Fh1, Adss2, Gm37688, Gm37783, Gm48728, Slc60a2a, Asf1a, Slx9,
Gm48195, Gm18409, Zdhhc17, Gm48851, Ptprb, Nup107, Cdk4, Rdh16, Cnpy2, Osbp2, Ddx56, Ogdh, Spred2, Eml6, Asb3, Gpr75, Mat2b, Rack1, Gm25296, Or2o1, Ccdc69, B9d1, ENSMUSG00000060808, Lrrc75a, Mmgt2,
Polr2a, Slfn9, Gm29477, Slc35b1, Psmc3ip, Rdm1, ENSMUSG00000065767, Hexim2, E030025P04Rik, Gprc5c, Gm11766, ENSMUSG00000112694, Ddx1, Tspan13, Gm29007, Sec23a, D830013O20Rik, Hspa2, 4930426I24Rik, Fcf1, Arel1, Mlh3, Sel1l, Calm1, Dicer1,
Gm26912, Pitrm1, H1f2, Pak1ip1, Gm47683, Ninj1, Exoc3, Poc5, ENSMUSG00000114361, Gm47479, Nr1d2, Sfmbt1, Gm15601, Parp2, Rpph1, Slc7a7, Psme1, Phf11d, ENSMUSG00000090785, Kctd9, Gpalpp1, Nufip1, Amacr, Mir1898, Retreg1,
ENSMUSG00000097805, Mroh1, Pnpla3, Mir6392, Siral2, Gramd4, Yaf2, Med15, Snx4, Nit2, Or5ac17, Mir99ahg, Cct8, B130034C11Rik, Tiam1, Dop1b, ENSMUSG00000116927, Clcn7, Zfand3, Gm50019, Tap1, Psmb9, Nelfe, Skic2, Aars2,
Tbc1d5, ENSMUSG00000117573, Bin1, Gnpda1, ENSMUSG00000093158, Gm49975, Rps14, Pdgfrb, 4930503L19Rik, Stard6, Cxxc1, ENSMUSG00000118294, Chka, Yif1a, Map3k11, Pcnx3, Tut1, Pepf, Prpf19, ENSMUSG00000053279, Sorbs1, 4933403J19Rik, Ndufb8, Nolc1, Itih5,
Dnajc1, Tprn, C8g, Fbxw5, Traf2, Agpat2, Cacfd1, Rabgap1, ENSMUSG00000091037, ENSMUSG00000085417, Sqor, Ndufaf5, Esf1, Cbfa2t2, Hnf4aos, Zfp335, Zfp335os, Zfp64, Gid8, Gm38151, Prcc, Mir7011, Snapin, Vcam1, Rpl34,
Gm42997, ENSMUSG00000085558, Gm11823, Dctn3, Dcaf10, ENSMUSG00000082242, Tmem38b, Focad, Cdkn2a, Pde4b, Dnai4, Usp24, Mob3c, Plk3, ENSMUSG00000081647, Rsrp1, Rcc2, Spen, Gm13065, Gabrd, Gm26608, ENSMUSG00000107201, Abhd1, Gm43320, Tlr6,
Nsun7, Art3, Mir6415, Gm26079, Tfip11, Gm17122, Gm13832, Fbxw8, Rbm19, Fam216a, Gpn3, Mepce, Gpc2, Stag3, Gm43720, Gm42791, 5930430L01Rik, Gm15997, Tmem168, Tspan12, Gm30270, Ahcyl2, Agbl3, 1700065J11Rik, Ubn2,
Lrrc61, Ccdc126, Mindy4, Vamp8, Cct7, Pradc1, C87436, Pcbp1, Nr2c2, Foxp1, Fbxl14, Hebp1, Ipo8, 2610017A05Rik, Ppp6r1, Gm44878, Cox6b2, Zfp787, Zfp78, Ccdc9, Bcl3, Mrps12, Scn1b, Gpi1, Gm33989,
Plekha4, Ppp1r15a, Gtf2h1, Hps5, Lysmd4, 1700112J16Rik, Fzd4, Tmem126a, Gm44907, Gm15413, Emsy, Ctr9, Pdzd9, ENSMUSG00000108935, Zfp696, Gm16201, Tspan4, Cnot7, Asah1, Ufsp2, Cfap96, Aga, Borcs8, Rfxank, ENSMUSG00000079033,
ENSMUSG00000080058, Mir7240, Dda1, Or1ab2, Abce1, Tecr, Lyl1, Enkd1, 4933405L10Rik, Znrf1, Gse1, Gins2, ENSMUSG00000097773, ENSMUSG00000104484, Fbxo31, Acsf3, Gm39271, Kri1, Mir7083, Rab3d, Ets1, ENSMUSG00000110774, Robo4, Tbrg1, Or10d1,
ENSMUSG00000111082, Nnmt, Sdhd, Timm8b, Pias1, Parp16, Tex9, Morf4l1, ENSMUSG00000101287, Mon1a, Ip6k1, 4930535L15Rik, Wdr6, Klhl18, Lrrfip2, Trak1, Usp11, Atp7a, Cldn34c4, Pdha1, Hccs, Vcpip1, Gm39590, Gulp1, Satb2,
Rpe, Pnkd, Nucleolin, ENSMUSG00000073627, Ugt1a6a, Mlph, Pask, Ppp1r7, Ppip5k2, Bcl2, Pfkfb2, Gm29427, Lemd1, Gm37045, Mrps14, ENSMUSG00000104351, Trp53bp2, ENSMUSG00000073482, Utp25, Tbpl1, LOC139637970, Ascc3, Anapc16, Ascc1, Ddx21,
Gm47257, ENSMUSG00000052426, Dip2a, Slc19a1, E130317F20Rik, Tle5, ENSMUSG00000054027, Washc3, Ppm1h, Timeless, Ormdl2, Sarnp, Rnf185, 8430429K09Rik, Tbc1d9b, ENSMUSG00000085718, Gm12247, Cfap144, Zswim7, Ttc19, Stx8, ENSMUSG00000082405, Rad51d, Ap2b1, Usp32,
Rad51c, Tex14, Scpep1, Pctp, Fam117a, Gm11534, Tbkbp1, Rundc1, Gm27029, Ptges3l, Fdxr, Churc1, Acot1, Ylpm1, Ifi27l2a, Gm47267, ENSMUSG00000098709, Gm27528, Exoc3l4, ENSMUSG00000113440, Gm11343, Gmnn, Fam151b, Pik3r1, Adamts6,
Ppp3cb, 1810062O18Rik, Comtd1, A430057M04Rik, Tmem253, Oxa1l, Ngdn, Cpap, Mipep, Mipepos, Scara5, Ccdc25, Cdca2, Gm4278, Commd6, Abcc4, Ghr, Rimoc1, Gm2093, Nup155, 9330182O14Rik, Ebag9, Cyrib, Zftraf1, Rbfox2,
ENSMUSG00000116413, Myh9, Tst, Gm36738, Ep300, ENSMUSG00000103520, Prkag1, Larp4, Txnrd2, Eif4a2, Pigx, Cep19, Timmdc1, Arhgap31, Senp7, Cldnd1, Son, Morc3, Serac1, Gtf2h5, Rsph3b, Gm49719, Zfp945, Kctd5, Rnps1,
D330041H03Rik, Bnip1, Lemd2, Fkbp5, ENSMUSG00000089622, Rxrb, Cdsn, ENSMUSG00000092219, ENSMUSG00000092317, Rpp21, Ppp1r11, Tnfrsf21, 4930542M03Rik, Nfya, Safb2, Safb, Micos13, Dhx57, Morn2, Srbd1, Mcfd2, Cabyr, Ctnna1, Diaph1, Naa12,
Txnl4a, ENSMUSG00000117888, Ndufv1, Capn1, Vps37c, Aldh1a7, 1700048O14Rik, Hhex, Noc3l, Nfkb2, Stn1, Optn, ENSMUSG00000087612, Uck1, Ttll11, Zbtb26, Psmb7, Cobll1, Ptpmt1, Alkbh3os1, Gm13996, Adra1d, Slc24a3, ENSMUSG00000001768, Tpx2,
Cdk5rap1, Rtel1, Fabp4, Zfp639, Gm37584, Pogz, Vps72, H2ac18, Gm20634, ENSMUSG00000105610, Nras, Gm10964, A630076J17Rik, Cdc14a, Eif4e, Adgrl4, Dnajb4, Kif24, Nudt2, Myorg, Galt, Ctnnal1, Ecpas, Klhl9, Stil,
Eri3, Cited4, Yrdc, 1110065P20Rik, Hdac1, Lck, Crocc, Casp9, Spsb1, Mrpl20, Ube2j2, Fam185a, Ccdc146, Napepld, Pmpcb, AI839979, Pisd, Nelfa, Anapc4, Smim20, Gm43775, Dcun1d4, Sdad1, Myo1h, Psph,
Peg10, Trim24, Hipk2, Mrps33, Ezh2, Gm25260, Wbp1, Copg1, Arl6ip5, Gm21893, Gm26666, Tsen34, Mboat7, Kmt5c, Zfp28, Arhgef1, Zfp27, Mir7668, Irf3, Bcl2l12, Dbp, Sphk2, Rpl18, Kdelr1, Saa3,
ENSMUSG00000109532, Abhd2, Efl1, Saxo2, Lrrc32, ENSMUSG00000110195, Inppl1, Gm22504, Sox6, Thumpd1, Gm23168, Adam12, Ptpre, Dhcr7, Tcim, Gm45817, Gm9951, Gm38414, Gm35520, Clcn3, Anapc10, Farsa, Rpgrip1l, Fto, Adgrg5,
B3gnt9, Tmem208, Fbxl9, Dpep2, ENSMUSG00000097812, Dpep1, Gm10719, Zbtb44, ENSMUSG00000111673, Cenatac, Pcsk7, Rnf214, Ttc12, Fdxacb1, Cfap68, Edc3, Gm48832, Parp3, Rrp9, Impdh2, Kif9, D730003K21Rik, ENSMUSG00000111639, Ftsj1, Usp9x,
Frmd7, Atp11c, Fate1, Dnase1l1, Taf1, Abcb7, Bclaf3, Sema4c, Kctd18, A630001G21Rik, Cops8, ENSMUSG00000099669, ENSMUSG00000101102, Cop1, Zbtb37, Gas5, 2810442N19Rik, Igsf8, Rab3gap2, Gm16897, Pde7b, Chchd10, Cirbp, Btbd2, Cry1,
Mir1931, ENSMUSG00000112082, Gm34983, Rxylt1, ENSMUSG00000040195, Zmat5, Aftph, Gm16170, Galnt10, Srebf1, Aldh3a2, Akap10, ENSMUSG00000086677, Cfap52, Gm12309, Gps2, Slc16a13, Derl2, Mis12, Nlrp1b, Tsr1, Slc46a1, Ksr1, ENSMUSG00000084969, Cltc,
H1f9, Psmb3, Dhx58, Cntd1, ENSMUSG00000065944, Dhx8, Mrc2, Map3k3, Ern1, ENSMUSG00000099630, Gna13, Gm11696, ENSMUSG00000085985, Fbf1, Faap100, Gcgr, Metrnl, Prkch, Dcaf5, Srsf5, ENSMUSG00000112880, Dpf3, Tmed10, Ptpn21, ENSMUSG00000086432,
Gm47980, Gm48632, Crip2, Gtpbp4, C230035I16Rik, ENSMUSG00000104750, Nqo2, Fars2, Lyrm4, Gm37238, Erap1, Gm47850, Thoc7, Gm37590, Gm26660, Mustn1, Gm49129, Gm49124, Cgrrf1, ENSMUSG00000061510, Atg14, Tox4, Rab2b, Efs, Ptk2b,
Dpysl2, Gm5464, Siah3, Cog3, Bora, Mzt1, Pabpc1, Taf2, Top1mt, Nrbp2, Plec, Kifc2, Ddx23, Pou6f1, Atg101, Rarg, Zfp263, Carhsp1, Socs1, Crkl, Abcf3, Gm15760, ENSMUSG00000086324, Usf3, Hlcs,
Get1, Thbs2, Zfp229, Bicdl2, Tekt4, Gm26885, Ephx3, Slc39a7, Gm20427, H2-DMa, C4b, ENSMUSG00000098716, Rrp36, C3, Pja2, Man2a1, Dync2li1, Gm49969, Socs5, Mettl4, 2700099C18Rik, Nr3c1, ENSMUSG00000117739, Tcirg1, Unc93b1,
Gm50315, Vps51, Snx15, Psat1, Zng1, Uhrf2, ENSMUSG00000097636, Gm31912, Fam204a, Nudt5, Cdc123, Proser2, Pfkfb3, Fbh1, Dync2i2, Sh3glb2, BC005624, Cntrl, Gm13474, Pdk1, Ola1, Ift70b, Selenoh, Mir130a, Fnbp4,
Celf1, Dtwd1, Fam227b, Slc20a1, Gm56350, Dnaaf9, Crls1, Gm14104, ENSMUSG00000081243, Naa20, 2310005A03Rik, Cep250, Ttpal, Tnnc2, Rnf114, Adnp, Prelid3b, Mrgbp, Prpf6, Il7, Ccna2, Gm37843, Bche, Pdcd10, Aph1a,
Gm5544, Dph5, A930005H10Rik, Slc72a1, ENSMUSG00000106125, F3, Gm43823, Adh6-ps1, Mir1956, Gm11827, ENSMUSG00000086103, Bach2os, Gm12509, Rad23b, Dmac1, Rraga, Gm26566, Eps15, Cap1, S100pbp, ENSMUSG00000077323, Gm28872, Syf2, ENSMUSG00000066178, Fbxo42,
ENSMUSG00000064798, ENSMUSG00000106221, Camta1, Rpl22, Pex1, Rbm48, Phtf2, Tmem60, Slc4a2, Gm43695, Pds5a, Grsf1, Btc, Mrps18c, Helq, Gm43511, Gm43246, Triap1, Gatc, Arpc3, Ogfod2, ENSMUSG00000085433, Pitpnm2, Mphosph9, Mtrfr,
Ddx55, Mospd3, Spdye4b, Gm42556, Zc3hc1, Akr1b10, Tmem176a, Tmem176b, Gsdme, Hnrnpa2b1, Cbx3, Gm44386, Chchd6, Vgll4, Kdm5a, Aicda, Tnfrsf1a, Etv6, Cmas, Mrps35, ENSMUSG00000107793, Gm44022, Caprin2, Gm24537, Ube2s,
Fiz1, Gm45841, Relb, Pvr, ENSMUSG00000090075, Ccdc97, Egln2, Capns1, Mir3569, Zfp976, Mir6416, Ctsc, Rsf1, Rps3, Olfm5, Rpl27a, Smg1, 4930583K01Rik, Atxn2l, Prr14, Hsd3b7, Eef1akmt2, Inpp5a, Hras, Lrrc56,
Nadsyn1, Cul4a, Pcid2, Erich1, ENSMUSG00000074461, Nsd3, Lrp2bp, ENSMUSG00000109930, Mfap3l, Psd3, Yjefn3, Tssk6, Rab8a, Gm16091, Ddx39a, Aktip, Cfap20, Cdh5, Vac14, Snai3, Taf1d, Raver1, ENSMUSG00000086016, ENSMUSG00000111497, Gm38217,
Hmbs, Bud13, Zbtb16, Trip4, Usp3, Faim, Inka1, ENSMUSG00000025646, Mir26a-1, Wdr48, Gm2449, Fyco1, Prickle3, Wdr13, Slc25a5, Tafazzin, Pja1, Hmgn5, Sh3bgrl, Sat1, Phka2, Gm15232, Rb1cc1, ENSMUSG00000090031, ENSMUSG00000097797,
Gm37535, Aamp, Cnppd1, Dnpep, Speg, Ralb, Actr3, Ccnt2, 2900009J06Rik, Zranb3, R3hdm1, ENSMUSG00000097988, Gm26224, Nr1i3, Mia3, Gm37432, Hint3, Nus1, Gja1, Smpdl3a, Gm40692, Mmp11, ENSMUSG00000112662, Gatd3a, Nopchap1,
Fhl4, Tmem263, Slc17a8, Ccdc59, Mettl25, Cnot2, Gm31593, B4galnt1, R3hdm2, Lrp1, Sec14l4, Ehbp1, Gm38087, Mir5100, Trim16, ENSMUSG00000088910, Ctns, Shpk, Rpa1, Smyd4, Tefm, Rnf135, ENSMUSG00000098943, ENSMUSG00000105025, Mrps23,
Psmd3, ENSMUSG00000091478, Nkiras2, Ubtf, Slc25a39, Ccdc47, Helz, Wipi1, ENSMUSG00000087259, Gm48076, Gm49326, Iah1, ENSMUSG00000092931, Snx13, Dock4, Hectd1, ENSMUSG00000064663, Trappc6b, Wdr89, Actn1, Acot6, Gtf2a1, Bdkrb2, Mok, 4921507G05Rik,
Ankrd9, ENSMUSG00000100760, Tmem170b, Ranbp9, Kif13a, Gm48396, Zfp759, Sdha, Ccdc127, ENSMUSG00000114522, Cetn3, ENSMUSG00000097793, Atg10, Ptcd2, Mrps27, Ndufs4, Mrps30, ENSMUSG00000097411, Gm48320, Gm47414, Nisch, ENSMUSG00000115523, 4930538L07Rik, Osgep, Apex1,
Pip4p1, Gm49130, Tinf2, Gm49067, ENSMUSG00000114446, Kbtbd7, Gpc6, Rap2a, Cox6c, Eny2, Nudcd1, Tmem65, Ly6c1, Oplah, Syngr1, Gm17597, Mirlet7c-2, ENSMUSG00000092978, Hdac7, Atp5mc2, Gspt1, Mir1945, Ntan1, ENSMUSG00000099314, Mapk1,
ENSMUSG00000081404, Gm49733, Senp5, Pla1a, 4932412D23Rik, Gm15713, Spice1, Atg3, Slc35a5, Gm38551, Fam120b, 4933401D09Rik, Rgmb, Zfp983, ENSMUSG00000117070, Ccnf, Tbl3, Bak1, Pknox1, H2-K1, Neu1, Ly6g6c, Bag6, Mpnd, Ndufa11,
Vmac, Gm20703, ENSMUSG00000066958, Ston1, Gm10548, BC037039, Gm4013, Sh3tc2, ENSMUSG00000118045, Haus1, Epg5, Rttn, Mir6359, Pold4, Efemp2, ENSMUSG00000101264, Sgms1, 4833438C02Rik, Mir3086, Gm13391, Gm38386, Atp5f1c, Kin, Rbm17, Ankrd16,
Anapc2, Ssna1, Egfl7, Gle1, Sptan1, Tor1a, ENSMUSG00000086578, Ifih1, Chrna1, Nup35, Gm13686, Ctnnd1, G630016G05Rik, Ino80, Ubr1, Zfp661, Ttl, Cdc25b, Gm14281, 5330413P13Rik, Rbbp9, Gm11759, Entpd6, Cpne1, Rbm12,
Gm28036, Norad, Lbp, Sack1d, Rps21, Mir3091, Gm16685, Zbtb10, Pag1, Ndufb5, Mrpl47, Ift80, Smc4, Serpini1, ENSMUSG00000087902, ENSMUSG00000074513, Rusc1, Vps45, Sec22b, Gm15999, Trim45, Gm15471, ENSMUSG00000106105, Dnttip2, Selenof,
Hs2st1, Ifi44l, Zzz3, Mir186, Srsf11, Rps20, Gm24016, ENSMUSG00000085295, Asph, Rigi, Dcaf12, 1700055D18Rik, ENSMUSG00000082111, Dennd4c, Cyp2j6, Coa7, Akr1a1, ENSMUSG00000086417, Hivep3, Psmb2, Nkain1, Fgr, Pigv, Srrm1, ENSMUSG00000085395,
9430015G10Rik, Fzd1, Ift172, Depdc5, ENSMUSG00000105224, Zcchc4, ENSMUSG00000093029, Limch1, Nfxl1, G3bp2, Gpat3, Fbrsl1, Usp30, Drc10, Tpcn1, Pitpnm2os2, Cdk2ap1, Snrnp35, Gusb, ENSMUSG00000094372, Trip6, ENSMUSG00000105408, Amz1, Ccz1, Uspl1,
Mm2pr, ENSMUSG00000088118, Ing3, Osbpl3, Mat2a, Rpn1, Aldh1l1, Gm20696, Eif4e3, ENSMUSG00000094026, Mkrn2, Bid, Crebl2, Eps8, Mir295, Mir294, Mir293, Gm45133, Napa, Dmpk, Qpctl, Snrpd2, Polr1g, Lncob1, Irgq,
Axl, Catsperg1, Tbcb, Polr2i, Sbsn, Gm35611, Cep89, Faap24, Zfp975, Rasip1, Nipa2, ENSMUSG00000087178, ENSMUSG00000086628, Gm44993, Alg8, Aamdc, Myo7a, Acer3, Slco2b1, Lipt2, Clpb, Pgap2, Stim1, Rrm1, Cyb5r2,
Zfp143, ENSMUSG00000073867, Usp47, ENSMUSG00000030664, B230311B06Rik, Gm37518, Gm44876, Nfatc2ip, Cpxm2, Gm15677, Cyp2e1, Gm45299, Osbpl5, Insr, Lamp1, Atp4b, Gsr, Prag1, Sorbs2, Zfp963, Abhd8, Irx5, Nudt21, Ogfod1, Nqo1,
Gm22193, ENSMUSG00000090217, Sipa1l2, Msantd4, Cfap300, Ccdc159, Tmem205, Tmem45b, Arhgef12, ENSMUSG00000087801, Idh3a, Gm47923, ENSMUSG00000111232, Gm16759, Smad6, Rpl4, Zwilch, Tcf12, ENSMUSG00000098412, Slc17a5, ENSMUSG00000111820, Trf, Col6a5, Dcaf1, Ccdc51,
Tma7, Glb1, Tmppe, Gm17157, Lars2, Ppp2r3d, Shroom4, Gspt2, Gm53027, Gm7158, Gm22023, Tmem70, Akap19, Trak2, Gm11587, Retreg2, Col6a3, Hes6, Capn10, Gm17973, Elk4, Dstyk, Cyb5r1, Kdm5b, Rnpep,
Cdc73, Sec16b, Cenpl, Dars2, Pbx1, Gm31728, Gm37069, C130074G19Rik, ENSMUSG00000103867, Rab32, Hbs1l, ENSMUSG00000046463, Mfsd4b3-ps, Micu1, Psap, Gm48074, Tysnd1, Specc1l, Cfd, Med16, ENSMUSG00000095023, Adat3, Scamp4, Map2k2, Nav3,
Rassf3, Myl6, Esyt1, Or9k7, Urgcp, Tbrg4, Gm12022, Actr2, Ccdc88a, Or2y1c, Maml1, Zfp354b, Sh3bp5l, Guk1, 2310033P09Rik, ENSMUSG00000072898, Slc25a35, Per1, Med11, Med31, 4930563E22Rik, Sgsm2, Pitpna, Gm15892, Spop,
Snora21, Rpl23, Wipf2, Stat5b, Coasy, ENSMUSG00000059706, H3f3b, Card14, Mir1932, Mrpl12, Rdh14, Gm48088, Gm33308, Eapp, Clec14a, Zfp36l1, Gm47766, Tgfb3, Gm48008, Dglucy, Slc25a47, Wars1, Wdr25, Eif5, Mir203,
Rapgef5, Akr1e1, ENSMUSG00000094772, Vmn1r200, Acot13, Tdp2, Ripk1, Serpinb6a, Fam217a, Txndc5, ENSMUSG00000085759, ENSMUSG00000097375, Arb2a, Gm47075, Tnpo1, Ube2e2, Kcnk5, Lrmda, Gm49256, 2410022M11Rik, R3hcc1, Tdrd3, Osmr, Slc45a2, Gm49439,
Gm26329, Rps19bp1, Gm49476, Ndufa6, Trmu, Gm49548, Asb8, Sp1, Gm15835, Bfar, Pphln1-ps1, Mir484, Ranbp1, Trmt2a, Ap2m1, Opa1, B4galt4, Phldb2, Gm29686, Zbtb11, Trmt10c, Hspa13, Synj1, Mir802, ENSMUSG00000023809,
Wdr27, 1600012H06Rik, Abca3, Abca17, E4f1, Hagh, Fahd1, Spsb3, Nubp2, Decr2, Fam234a, Itpr3, Mtch1, Ndufv3, ENSMUSG00000093323, Zfp763, Zfp101, Mpig6b, H2-Q7, Mrps18b, Ppp1r10, Pex39, Oard1, Ehd3, Rasgrp3,
Strn, Epc1, Rmc1, Apc, Pcdhgc3, Rbm27, Tcerg1, Dmxl1, Impa2, Mbd2, Gm31908, Pitpnm1, Ffar4, Ankrd2, 1700054A03Rik, Ablim1, Enkur, Thnsl1, Rexo4, Setx, Abl1, Eng, Ttc16, Ptrh1, ENSMUSG00000085463,
Gm44443, Stam2, Scrn3, Cirsr, Dnajc10, P2rx3, Ssrp1, Cd59a, ENSMUSG00000093363, Slc12a6, ENSMUSG00000086328, Bmf, Oip5os1, Ccndbp1, Mapda, Lcmt2, Gm14011, Sirpa, Smim26, Napb, Fam110a, Tbc1d20, Tm9sf4, Acss2, Procr,
Mmp24os1, Zfp663, Ube2v1, Npepl1, Rbis, Anxa5, 1810062G17Rik, Mir7009, Afg2a, Nudt6, ENSMUSG00000103620, ENSMUSG00000106508, Ubqln4, Lamtor2, ENSMUSG00000074467, Tchhl1, Zfp697, Rap1a, ENSMUSG00000088185, Snx7, A730020M07Rik, Aimp1, Tbck, H2az1, ENSMUSG00000105676,
Lyn, Virma, Rmdn1, Dnajb5, ENSMUSG00000080816, ENSMUSG00000084710, Kdm4c, ENSMUSG00000085482, Gm12795, Zyg11b, Zfp69, Gm15906, Yars1, Ppp1r8, Eloa, Iffo2, Szrd1, Clcn6, Masp2, Tnfrsf25, Prxl2b, Gm29254, Nup42, Smarcd3, Tmem214,
Prr14l, Fam53a, ENSMUSG00000097271, Poln, Haus3, Fam193a, Rbpj, Klhl5, Guf1, ENSMUSG00000107291, Ociad1, Usp46, Hnrnpdl, Cds1, ENSMUSG00000085713, Wsb2, Naa25, Cct6a, Bud23, Dnajc30, Trim56, Dnaaf5, ENSMUSG00000086873, Gpr146, ENSMUSG00000105714,
ENSMUSG00000097287, Cdk8, Pomp, Gm42906, Rbm28, Cald1, Stmp1, Luc7l2, Tra2a, Vmn1r4, Gm43710, Particl, Gm44202, Gm44418, Ruvbl1, ENSMUSG00000108784, ENSMUSG00000088699, Itpr1, Atp6v1e1, Phc1, Tead4, Etfrf1, Dnai7, ENSMUSG00000087277, Gm44428,
Zfp128, Gm53033, Rps16, Gmfg, Cox7a1, ENSMUSG00000087298, Prmt3, Tjp1, Gm44686, 0610006L08Rik, ENSMUSG00000108387, Tlnrd1, Prcp, Clns1a, Rsf1os2, Snord15a, Neu3, Snora3, Tmem41b, Sbf2, Eif4g2, ENSMUSG00000085049, Eif3c, Cdipt, Cdiptos,
Zfp747, Zfp764, Caly, Golga7, Gm45412, Ankrd37, Vegfc, Gm45546, Gtpbp3, Otud4, Gadd45gip1, Dnaja2, Nup93, Tppp3, Slc7a6, Terf2, Mir7075, Hp, Rfwd3, Tmem170, Adat1, Maf, Gcsh, Meak7, Gm11168,
Gm10720, ENSMUSG00000111085, Zfp26, Prdm10, Rpusd4, Sir2l1, Dixdc1, Alg9, Skic8, Hmg20a, Gm47175, Loxl1, Arih1, Rplp1, Cln6, 2300009A05Rik, Map2k1, Pdcd7, Atosa, Gm5366, Syncrip, Plscr2, Usp4, Nbeal2, Cmtm6,
Xylb, 1110059G10Rik, Kif15, Uxt, A230072C01Rik, Irak1, Mir718, Mir5132, Mecp2, Nbdy, ENSMUSG00000109128, Acot9, ENSMUSG00000079671, Gm15818, ENSMUSG00000102766, ENSMUSG00000102093, Mrpl30, Mitd1, Map4k4, Inpp1, Stradb, Bard1, ENSMUSG00000093956, Gm28294, Armc9,
Ugt1a7c, Lrrfip1, Gm37174, Slc35f5, Nckap5, Slc41a1, Nucks1, ENSMUSG00000096712, Uchl5, Ro60, Gm29170, Abl2, Tnfsf18, Prrc2c, Sft2d2, Mpzl1, Eprs1, ENSMUSG00000097261, Ppp2r5a, Mtrf1l, Cited2, L3mbtl3, Fyn, Sesn1, Cabin1,
Polrmt, Elane, Gm48427, Gm48507, Rnf41, Myl6b, Pes1, B3gnt2, Ahsa2, 1700030C12Rik, Gm47279, Slc22a4, Igtp, Shmt1, Zkscan6, Aloxe3, Arrb2, Aspa, Pafah1b1, Wdr81, ENSMUSG00000085941, 5730455P16Rik, Bcas3, Ska2, Prr11,
B230206L02Rik, ENSMUSG00000085578, 4833417C18Rik, Hrob, Wbp2, Endov, A930037H05Rik, Aatk, Asap2, Grhl1, 5430401H09Rik, Ankmy2, Arl4a, Arl4aos, L2hgdh, Dmac2l, ENSMUSG00000112784, Rab15, Gm47998, Mir3071, Mir136, Ero1b, H4c6, H4c4, H4c1,
Irf4, Exoc2, ENSMUSG00000056257, 1700011B04Rik, Gm10790, Gm17611, Fbxw17, Ctla2b, Gm49392, Arsk, Skic3, Msh3, Dhfr, Rnf180, Pde4d, Map3k1, Top2b, Lrp10, ENSMUSG00000115767, 4931414P19Rik, Acin1, Bcl2l2, Gm20521, Thtpa, Gm23596,
Ift88, Shisa2, Wdfy2, Hmbox1, Ints9, Ccar2, Rcbtb2, Fbxl3, 4930432J09Rik, Sub1, Mtdh, Oxr1, Gm49036, 4930478E11Rik, Zhx2, Pvt1, ENSMUSG00000098998, ENSMUSG00000099295, Mrtfa, 4930483J18Rik, Poldip3, Rnu12, Rapgef3, Drc2, ENSMUSG00000100084,
Letmd1, Csrnp2, Smim41, Gm49499, Hnrnpa1, Septin12, Snx29, Mrtfb, Rrn3, Gm536, Gm18694, D16Ertd472e, Usp16, Ifngr2, Gm48978, Zbtb21, Gm21926, Gm37332, Zfp760, Luc7l, Uqcc2, Rab44, Marchf2, ENSMUSG00000118642, Rcan2,
Zfp318, Mea1, Klhdc3, Yipf4, Fez2, ENSMUSG00000086287, Lims2, Nrep, Gm10549, Gm50146, Zmat2, Ndfip1, Gm15336, Lox, Zfp608, Gm4221, Hmgxb3, Ier3ip1, ENSMUSG00000117732, A330094K24Rik, Atp5f1a, ENSMUSG00000024869, Nudt8, 4833408A19Rik, Gm31166,
Znrd2, Gm50387, Dpf2, Gm42067, Cox8a, Uqcc3, Scgb1a1, Fam111a, Gnaq, Spata6l, Cstf2t, Tnks2, Frat2, Pgam1, R3hcc1l, Slc25a28, BC037704, Slk, Gsto2, Shoc2, Bbip1, 4930449E18Rik, Trub1, A230108P19Rik, Gm13293,
Arhgap21, Tmem141, Gm13554, AA645442, Gbgt1, Tbc1d13, ENSMUSG00000098794, Fubp3, Ptges2, Ggta1, Pdcl, Rnd3, Gm13495, Cers6, Itprid2, Zc3h15, Or12e8, Ambra1, ENSMUSG00000085976, Ccdc9b, Ivd, Sppl2a, Itpripl1, ENSMUSG00000084694, ENSMUSG00000085071,
Kiz, Cd93, Mcts2, Snhg17, Actr5, Lpin3, Serinc3, 0610039K10Rik, Ncoa5, ENSMUSG00000085129, Helz2, Gmeb2, Slc2a4rg-ps, Gm20750, Dclk1, Gm43730, Tsc22d2, Miso1, Sh3d19, Ctsk, Tars2, Anp32e, Otud7b, Rsbn1, Ahcyl1,
Gstm2, Gm25592, Prmt6, Arhgap29, Bcar3, Mttp, Clca2, Fubp1, Lrrc40, Gm43362, Ndufaf6, Mir6400, Slc25a51, Gm25480, Cdkn2b, Usp1, Itgb3bp, Tmem59, Tceanc2, Cpt2, Efcab14, Nasp, ENSMUSG00000095676, ENSMUSG00000096280, Zfp362,
Snora16a, Snhg12, ENSMUSG00000105911, Sh3bgrl3, Otud3, Micos10, ENSMUSG00000086810, Cldn12, ENSMUSG00000086769, Xrcc2, Ube3c, ENSMUSG00000101678, Gtf3c2, Fosl2, Spon2, Slc75a1, Cpeb2, Gm10441, Gm43290, Gm43282, Ppat, Paics, ENSMUSG00000085858, Lin54, Mtf2,
Pgam5, Iscu, ENSMUSG00000096243, ENSMUSG00000082365, Ptpn11, Gm15747, Vkorc1l1, Asl, Sbds, Gnb2, Gm42503, Rnf6, Katnal1, ENSMUSG00000097321, Tmem106b, Gstk1, Rny1, Lancl2, Herc3, Gm44117, Gm15884, H4c16, Gm43969, Pyroxd1, Zfp865,
Gm20715, Nova2, Apoc4, Apoc2l, Apoe, Gm16174, Smg9, Ltbp4, Zfp146, Gm5113, 1700020L13Rik, Pdcd5, Emc10, Garin5a, Odad1, Klf13, Mcee, 1810008I18Rik, Gm5335, Chaserr, Mrps11, Mrpl46, Rps17, Cpeb1, Gm44996,
Crebzf, Tmem126b, Rab30, Usp35, Tsku, Rnf121, Fhip1b, Gm45885, Gm45667, Trim3, Akip1, Parva, Nucb2, Gm25579, Taok2, Fus, Gm44850, Pstk, Paox, Bet1l, Ric8a, Sirt3, Psmd13, Nap1l4, Arhgef18,
ENSMUSG00000110345, ENSMUSG00000109953, Tti2, Snord13, Spcs3, Gm45739, Mpv17l2, Tmem184c, Usp38, Mri1, Psme3ip1, Rspry1, Slc12a4, Pla2g15, Wwp2, Wdr59, Zfp1, Gabarapl2, ENSMUSG00000110498, Dcun1d5, Dync2h1, Tyk2, Mir199a-1, Gm16164, Gm1110,
Pou2f3, Nectin1, H2ax, ENSMUSG00000105072, Gm48853, Gm47205, Gm47596, Nkapd1, Neil1, ENSMUSG00000097445, Gm47271, Pkm, Uaca, Kif23, Arpp19, Cdc50a, 4930429F24Rik, Snhg5, U2surp, Gm28424, Ppp2r3a, Dnajc13, Wdr82, Rad54l2, Rbm5,
Nicn1, Mir6236, Gpd1l, Gm31410, Gm16295, Rpsa, Ano10, Dipk2b, Mcts1, Aifm1, Arhgef6, Ophn1, Rps4x, Ftx, Rps6ka3, ENSMUSG00000086008, Mid1, Atp6v1h, Rpl7, Ptp4a1, Zfp451, Arid5a, Unc50, Coa5, Rpl31,
Dalir, Tgfbrap1, Col3a1, ENSMUSG00000105211, Aox1, Ndufb3, Hycc2, Dock10, Gm37485, Septin2, Sept2, Ing5, Btg2, Rabgap1l, Vamp4, Fmo2, Mettl18, Firrm, Gm26685, Nuf2, Cfap126, Vsig8, Dusp23, Exo1, Atf3,
Nek2, Gm38037, Traf3ip2os1, Slc60a2b, ENSMUSG00000097890, Amd1, Cd164, Pdss2, Gm20597, Ccdc138, Gm22394, Madcam1, Fam174c, Dapk3, ENSMUSG00000053603, Smim44, Rtcb, Hal, Thap2, Yeats4, Gm48772, Irak3, Gns, Dctn2, ENSMUSG00000086499,
ENSMUSG00000111947, Smarcc2, Eif4enif1, Gm11032, Ascc2, Ap1b1, Xbp1, Aebp1, Sec61g, Tmem17, Gm12052, ENSMUSG00000085665, Efemp1, Cnot6, Skp1, Irf1, Dhrs7b, Tvp23b, Tmem220, Ctc1, Slc2a4, Gosr1, Taok1, Phf12, AA465934,
Heatr6, Mrm1, Dhrs11, 4930502E09Rik, Med13, Luc7l3, Epn3, Socs7, ENSMUSG00000085955, Nr1d1, Hcrt, Fzd2, Ddx42, Prkca, Map2k6, Mif4gd, Trim65, Gm16045, Gm11734, Eif4a3, Hmga1b, Qtgal, Smc6, Gen1, Trappc12,
Atxn7l1, Immp2l, ENSMUSG00000064489, Gm8075, Galc, Psmc1, Ubr7, Gm20604, D430019H16Rik, Gm47796, Trmt61a, Inf2, Akt1, Pgbd1, Zkscan8, BC005537, Wrnip1, Fam50b, ENSMUSG00000113492, Mylip, ENSMUSG00000095214, ENSMUSG00000113399, Caml, Pcbd2, ENSMUSG00000021557,
Gas1, Gm48488, Gm47602, Zfp367, Cdc14b, 1810034E14Rik, Nr2f1, Acot12, 4833422C13Rik, Arhgef28, Nt5el, ENSMUSG00000042590, 3830408C21Rik, Zswim6, ENSMUSG00000085204, Mir449c, Cdc20b, Acox2, Gm48857, Il3ra, Saysd1, Anxa7, Chchd1, ENSMUSG00000097577, Camk2g,
Gm30108, Itih4, ENSMUSG00000086124, Supt16, ENSMUSG00000097533, Traj5, Homez, Zmym2, Mtmr9, Fhip2b, Ywhaz, Rrm2b, ENSMUSG00000115249, Tg, Sla, St3gal1, Zfp707, ENSMUSG00000116120, Cyc1, Mb, ENSMUSG00000097057, Csf2rb, Apobec3, ENSMUSG00000080527, Cyp2d22,
Tspo, Cdpf1, Sbf1, Prickle1, Tfcp2, Acvrl1, Adcy9, Ehhadh, Kng2, Mir28a, Hes1, ENSMUSG00000087605, Dynlt2b, ENSMUSG00000116840, Slc49a4, Iqcb1, Hgd, ENSMUSG00000097876, Arl13b, Cyyr1, Adamts1, Runx1, Gm49961, Pigp, Dyrk1a,
Wtap, Gm49761, Prss32, Tbc1d24, Metrn, Rhbdl1, Taf11, Cyp4f16, ENSMUSG00000092602, Hspa1l, Hspa1a, Ly6g6e, H2-T23, Dpp9, Lpin2, Fam98a, Heatr5b, Gpatch11, Gm7523, Zfp24, ENSMUSG00000091842, Pcdhgc4, Marchf3, Malt1, Zfp532,
ENSMUSG00000110211, Gm16312, Scyl1, Malat1, Fkbp2, Vps13a, ENSMUSG00000046388, Gm50277, 2410080I02Rik, Hoga1, Hps6, Cuedc2, As3mt, Spmip5, Dennd10, Dhtkd1, Echdc3, ENSMUSG00000086340, Il1rn, Camsap1, Ntmt1, Gapvd1, Morn5, Ndufa8, Or1u1-ps1,
Nostrin, Mettl5, ENSMUSG00000085735, Gm13632, Gpr155, Hoxd4, Mir10b, Gm28230, Clp1, Arfgap2, Commd9, Cdin1, Gm13977, Bahd1, Ccdc32, Gm22953, Bloc1s6, Bloc1s6os, Mtln, Ddrgk1, Gm11673, Dstn, Srxn1, Edem2, Spag4,
Slpi, Gm14267, Ctsz, Cables2, Slc17a9, Dnajc5, Ndufc1, Rnf13, Gm34240, Mir8120, Lekr1, Gm37305, Gm16000, Glt28d2, Gm37240, S100a16, 6330549D23Rik, Gm42941, ENSMUSG00000084653, Csf1, Rwdd3, Gm43568, Trmt10a, Metap1, Odf2l,
1810013D15Rik, Cth, ENSMUSG00000092724, Ints8, Rad54b, Ttpa, Ccnc, C9orf72, ENSMUSG00000084828, Il11ra1, Ccl27a, Stoml2, Or13j1, Hrct1, Fktn, Cntln, Osbpl9, Hpdl, Rps8, Gm26330, Snord55, Rnf220, St3gal3, Inpp5b, Oscp1,
Txlna, Tmem39b, Map3k6, Gpn2, Stmn1, ENSMUSG00000092812, Srsf10, Fuca1, Pla2g2e, Arhgef19, ENSMUSG00000084807, Park7, Zbtb48, A430005L14Rik, Rer1, Morn1, Tnfrsf4, 5031425E22Rik, Insig1, Wfs1, Jakmip1, Stx18, Gm43184, Lcorl, Klf3,
Fam114a1, Mir574, N4bp2, ENSMUSG00000106978, Gm26725, Gm28865, Exoc1, ENSMUSG00000106282, Uba6, ENSMUSG00000089809, Gm32921, Dr1, Gm35315, Ep400, Gm15559, Gm22740, Pop5, ENSMUSG00000094377, Acad12, Gm6598, Mir7228, Abhd11, Styxl1, Mdh2, Hspb1,
Pcolce, Cox19, Ap5z1, Wipi2, Zdhhc4, ENSMUSG00000089889, Trrap, Zkscan5, Gm15408, Thsd7a, Nrf1, ENSMUSG00000102373, Gm3279, Kbtbd2, ENSMUSG00000108080, Gprin3, Gng12, ENSMUSG00000053442, Kdm3a, Dusp11, 4930553P18Rik, Aak1, 2610306M01Rik, Cfap92, Abtb1,
Gm44107, Bhlhe40, 0610040F04Rik, Zfp248, Ccdc77, Gm44124, Ltbr, Magohb, Gm44958, Emp1, Slco1b2, Inafm1, 9330104G04Rik, Mill2, Mypop, Gemin7, Clasrp, Snrpa, Actmap, Hipk4, Map3k10, Eid2b, Paf1, Med29, Lsr,
Fam187b, Zfp719, ENSMUSG00000108783, Nr1h2, Mir150, ENSMUSG00000110279, Slc6a21, Snrnp70, Mphosph10, Fam169b, Akap13, Fes, ENSMUSG00000109401, ENSMUSG00000074024, Dgat2, Xrra1, Spcs2, Relt, P2ry2, Scnn1g, Gga2, Lcmt1, Mapk3, Fbrs, Tgfb1i1,
Zfp511, Tubgcp2, Trappc5, Gm45231, Zfp958, Tdrp, Gm21769, Vdac3, Kat6a, Dusp26, Slc25a4, Cdkn2aip, Tmem192, Zfp866, Gm8077, Rfx1, Yju2b, Rad23a, Ces1d, Zfp319, Gm38042, Cog4, Sf3b3, Rpl13, ENSMUSG00000064450,
ENSMUSG00000088632, Gm45746, Slc36a4, Fbxl12, Ubl5, Pin1, Ppan, Mrpl4, Swsap1, St14, 4930517E14Rik, Dcps, ENSMUSG00000066771, ENSMUSG00000103259, Cbl, Hinfp, 2010007H06Rik, Pou2af3, ENSMUSG00000084540, Gm39388, Rwdd2a, Pgm3, 9330159M07Rik, Gm26611, Nck1,
Cdv3, Gm37284, Elp6, Ccdc12, Nktr, Maob, Dock11, Las1l, Hdx, Rnf128, Tmem164, Gm15185, Cspp1, Gm37569, Tmem131, Vwa3b, Gm23126, Uxs1, Ercc5, Stk17b, Orc2, Gm15834, Gm25832, Tns1, Agfg1,
ENSMUSG00000093782, Ptma, Cops7b, Usp40, Gm28199, Ilkap, Gm28382, Mterf4, Gm28535, Map3k19, Plekha6, ENSMUSG00000102474, Zfp281, Platr23, Serpinc1, Mir199a-2, Dnm3os, Gm16565, Cep170, Gm37406, Srp9, Lyplal1, Esrrg, ENSMUSG00000102246, Ints7,
Dtl, Gm48546, Pex7, Gm29323, Epb41l2, Rnf146, Gm30698, Hddc2, Gm16364, Cdc40, Fig4, Ak9, Cep57l1, Gm48086, ENSMUSG00000112058, Rhobtb1, Prmt2, Sumo3, Cstb, Ndufs7, Zfp873, Gm38560, Chst11, Nup37, Parpbp,
Sycp3, Scyl2, 1500026H17Rik, Actr6, Ube2n, Gm33782, Mdm2, Gm4065, Gm47582, Dtx3, Atp5f1b, Gm29585, Pa2g4, Selenom, Rhbdd3, Ppia, Ugp2, Gm12043, Hnrnph1, Gm12246, Gjc2, Mir6921, Grap, Specc1, Gm12276,
Pigl, Usp43, Slc16a11, Psmb6, Myo1c, Glod4, Mrm3, Coro6, Nf1, Atad5, Trim25, Lasp1, Med24, Eif1, Aarsd1, Atp5pd, Myo15b, Rptor, ENSMUSG00000113093, Ywhaq, Gm4419, Gpr22, Bzw2, Crppa, ENSMUSG00000091007
